Organism: Bos taurus
Source: Gene Ontology annotations
Aspect: cellular component
Evidence codes: IBA biological aspect of ancestor; IEA electronic annotation; ISS sequence or structural similarity

Genes annotated directly (6):
- CASC3: part of, IEA; IBA
- PYM1: part of, ISS; IBA
- RBM8A (RNA binding motif protein 8A): part of, IBA
- SAP18 (Sin3A associated protein 18): colocalizes with, IEA
- TDRD3 (tudor domain containing 3): colocalizes with, IEA; ISS
- THRAP3 (thyroid hormone receptor associated protein 3): colocalizes with, IEA

Genes annotated directly: part of, IEA (8):
A0AAA9RYL9, CCDC9, EIF4A3, LOC132342969, MAGOH, MAGOHB, UPF3A, UPF3B

GO term: exon-exon junction complex
A multi-subunit complex deposited by the spliceosome upstream of messenger RNA exon-exon junctions. The exon-exon junction complex provides a binding platform for factors involved in mRNA export and nonsense-mediated mRNA decay.
Identifier: GO:0035145
Synonyms: EJC; exon junction complex
Parent terms: is a nuclear protein-containing complex
Child terms with annotated genes: exon-exon junction subcomplex mago-y14 (2)
